GOMF_ALCOHOL_DEHYDROGENASE_NAD_P_PLUS_ACTIVITY
Homo sapiens, MSigDB 2026.2.Hs, GO molecular function

alcohol dehydrogenase [NAD(P)+] activity

Exact source: GO:0018455

Members (58):
- ADH1A (alcohol dehydrogenase 1A (class I), alpha polypeptide)
- ADH1B (alcohol dehydrogenase 1B (class I), beta polypeptide)
- ADH1C (alcohol dehydrogenase 1C (class I), gamma polypeptide)
- ADH4 (alcohol dehydrogenase 4 (class II), pi polypeptide)
- ADH5 (alcohol dehydrogenase 5 (class III), chi polypeptide)
- ADH6 (alcohol dehydrogenase 6 (class V))
- ADH7 (alcohol dehydrogenase 7 (class IV), mu or sigma polypeptide)
- ADHFE1 (alcohol dehydrogenase iron containing 1)
- AKR1A1 (aldo-keto reductase family 1 member A1)
- AKR1B1 (aldo-keto reductase family 1 member B)
- AKR1B10 (aldo-keto reductase family 1 member B10)
- AKR1B15 (aldo-keto reductase family 1 member B15)
- AKR1C1 (aldo-keto reductase family 1 member C1)
- AKR1C2 (aldo-keto reductase family 1 member C2)
- AKR1C3 (aldo-keto reductase family 1 member C3)
- AKR1C4 (aldo-keto reductase family 1 member C4)
- AKR1C8 (aldo-keto reductase family 1 member C8)
- AKR1D1 (aldo-keto reductase family 1 member D1)
- AKR1E2 (aldo-keto reductase family 1 member E2)
- AKR7A2 (aldo-keto reductase family 7 member A2)
- AKR7A3 (aldo-keto reductase family 7 member A3)
- AKR7L (aldo-keto reductase family 7 like (gene/pseudogene))
- CBR1 (carbonyl reductase 1)
- CBR3 (carbonyl reductase 3)
- DCXR (dicarbonyl and L-xylulose reductase)
- DHRS1 (dehydrogenase/reductase 1)
- DHRS2 (dehydrogenase/reductase 2)
- DHRS3 (dehydrogenase/reductase 3)
- DHRS4 (dehydrogenase/reductase 4)
- DHRS4L1 (dehydrogenase/reductase 4 like 1 (pseudogene))
- DHRS4L2 (dehydrogenase/reductase 4 like 2)
- DHRS7 (dehydrogenase/reductase 7)
- DHRS7C (dehydrogenase/reductase 7C)
- DHRS9 (dehydrogenase/reductase 9)
- DHRSX (dehydrogenase/reductase X-linked)
- H6PD (hexose-6-phosphate dehydrogenase/glucose 1-dehydrogenase)
- HSD11B1 (hydroxysteroid 11-beta dehydrogenase 1)
- HSD17B10 (hydroxysteroid 17-beta dehydrogenase 10)
- HSD17B13 (hydroxysteroid 17-beta dehydrogenase 13)
- HSD17B6 (hydroxysteroid 17-beta dehydrogenase 6)
- HSD3B1 (hydroxy-delta-5-steroid dehydrogenase, 3 beta- and steroid delta-isomerase 1)
- HSD3B2 (hydroxy-delta-5-steroid dehydrogenase, 3 beta- and steroid delta-isomerase 2)
- KCNAB1 (potassium voltage-gated channel subfamily A regulatory beta subunit 1)
- KCNAB2 (potassium voltage-gated channel subfamily A regulatory beta subunit 2)
- KCNAB3 (potassium voltage-gated channel subfamily A regulatory beta subunit 3)
- MIOX (myo-inositol oxygenase)
- RDH10 (retinol dehydrogenase 10)
- RDH11 (retinol dehydrogenase 11)
- RDH12 (retinol dehydrogenase 12)
- RDH13 (retinol dehydrogenase 13)
- RDH14 (retinol dehydrogenase 14)
- RDH16 (retinol dehydrogenase 16)
- RDH5 (retinol dehydrogenase 5)
- RDH8 (retinol dehydrogenase 8)
- SDR16C5 (short chain dehydrogenase/reductase family 16C member 5)
- SDR9C7 (short chain dehydrogenase/reductase family 9C member 7)
- SORD (sorbitol dehydrogenase)
- SPR (sepiapterin reductase)
